# Marvel domain

Organism: Homo sapiens
Source: Harmonizome dataset InterPro Predicted Protein Domain Annotations
Set type: protein domain
Association: protein-protein domain associations by sequence similarity to domain signatures
Measurement: association by computational motif search

Genes (28):
CKLF, CMTM1, CMTM2, CMTM3, CMTM4, CMTM5, CMTM6, CMTM7, CMTM8, MAL, MAL2, MALL, MARVELD1, MARVELD2, MARVELD3, MYADM, MYADML2, OCLN, PLLP, PLP2, SYNGR1, SYNGR2, SYNGR3, SYNGR4, SYNPR,
SYP, SYPL1, SYPL2

Link: https://www.ebi.ac.uk/interpro/entry/IPR008253
